Organism: Homo sapiens
Source: Enrichr library Rummagene transcription factors
Set type: gene sets mined from supplementary tables of open-access papers
Resource: https://rummagene.com/

Genes (2011):
AASDHPPT ABCA1 ABCA8 ABHD5 ABI2 ABI3BP ABL1 ABL2 ACADSB ACBD5 ACLY ACSM5 ACSS3 ACTN1 ACTR3 ACVR1 ACVR1C ACVR2B ADA ADAM12 ADAM19 ADAM23 ADAMTS5 ADAMTS6 ADAR
ADCY9 ADD1 ADD3 ADGRE2 ADGRE5 ADGRF5 ADNP AEN AFAP1L2 AFF4 AGO2 AGO3 AGPS AGRN AHCTF1 AHDC1 AHNAK AJUBA AK5 AKAP13 AKAP9 AKR1C1 AKR1C2 AKR1C3 AKR1C4
AKT3 ALDH2 ALDH6A1 ALDH7A1 ALDH9A1 ALG13 ALG9 ALPK2 AMMECR1 AMPD2 AMPD3 ANAPC10 ANAPC13 ANGPT1 ANKIB1 ANKRA2 ANKRD28 ANKRD52 ANP32E ANTXR1 ANTXR2 ANXA1 ANXA5 ANXA6 AP1G1
AP2A2 AP2B1 APAF1 APH1B APOBEC3B APOBEC3D APOBEC3F APOBEC3G APOBEC3H APOL1 APOL2 APOL3 APOL4 APPBP2 APPL1 AQR AR AREL1 ARFGEF1 ARGLU1 ARHGAP15 ARHGAP18 ARHGAP19 ARHGAP23 ARHGAP26
ARHGAP28 ARHGAP32 ARHGAP35 ARHGAP5 ARHGDIB ARHGEF18 ARHGEF2 ARHGEF3 ARHGEF40 ARID1A ARID2 ARID4A ARID4B ARIH1 ARL15 ARL5B ARMC1 ARMC8 ARMCX1 ARMCX5 ARPC5 ARRDC3 ARRDC4 ART1 ASAP1
ASB5 ASB9 ASF1A ASH2L ASIC1 ASTN2 ATAD2 ATAD2B ATF1 ATF6 ATF7IP ATG10 ATG14 ATG2B ATL3 ATM ATMIN ATOSA ATP2B1 ATP6V1A ATP8B2 ATRX ATXN1 ATXN10 ATXN3
AUTS2 AVEN AVL9 AVPR1A AXL B3GNT5 BACE1 BAHD1 BARD1 BAX BAZ1A BAZ2A BAZ2B BBC3 BBIP1 BBS7 BBX BCHE BCL2L11 BCLAF1 BCOR BEAN1 BFSP1 BGN BICRAL
BID BIRC5 BIRC6 BIRC8 BLCAP BMAL1 BMP1 BMP2K BNC2 BNIP2 BORA BPTF BRAF BRCA2 BRD10 BRD2 BRD3 BRD3OS BRD7 BRIP1 BRMS1L BROX BRWD1 BRWD3 BST2
BTBD8 BTG2 C1QTNF2 C2CD2 CACUL1 CACYBP CADM3 CALCOCO2 CAMK2D CAMK2G CAMK2N1 CAMSAP2 CAND1 CAP2 CAPRIN1 CARHSP1 CASC3 CASK CASP2 CASP3 CASTOR1 CASTOR2 CASTOR3P CAT CAV1
CAV2 CAV3 CAVIN2 CBFB CBX2 CBX5 CCDC117 CCDC141 CCDC169 CCDC186 CCDC32 CCDC34 CCDC50 CCDC71L CCDC80 CCDC88A CCDC89 CCDC92 CCL2 CCL5 CCNA2 CCNB1 CCNB2 CCND2 CCND3
CCNDBP1 CCNE2 CCNF CCNG2 CCNI CCNY CCP110 CCSAP CD24 CD82 CDAN1 CDC23 CDC25B CDC27 CDC37L1 CDC40 CDC42BPA CDC42EP3 CDC42SE2 CDC73 CDCA3 CDH15 CDK13 CDK15 CDK17
CDK19 CDK5R1 CDK6 CDKN1A CDKN1B CDKN2A CDKN2C CDKN3 CDON CDV3 CDYL CECR2 CELF1 CELSR3 CEMIP2 CENPO CENPU CEP112 CEP170 CEP19 CEP44 CEP57 CEP68 CEP76 CEP78
CEP85L CES2 CFAP20 CFAP97 CFH CFHR1 CFHR2 CFL2 CGGBP1 CHAMP1 CHD1 CHD2 CHD4 CHD7 CHD8 CHD9 CHIC1 CHN1 CHRNA1 CHRNA3 CILK1 CIP2A CIRBP CIRSR CIT
CIZ1 CKAP2 CKAP5 CLASP2 CLCN5 CLIC4 CLIC6 CLOCK CLSTN2 CMPK2 CMTM8 CNIH3 CNKSR3 CNN2 CNOT6 CNOT6L CNOT7 CNOT8 CNOT9 CNRIP1 COL14A1 COL15A1 COL16A1 COL1A2 COL27A1
COL3A1 COL4A1 COL4A4 COL5A1 COL5A2 COL5A3 COLEC12 COPG2 CORO6 COTL1 CPA4 CPPED1 CPS1 CPT1A CREB1 CREB5 CREBBP CREBL2 CREBRF CRIP2 CROT CRTC3 CRYZL1 CSGALNACT2 CSH1
CSH2 CSHL1 CSNK1D CSNK1G1 CSNK1G3 CSNK2A1 CSNK2A2 CSNK2A3 CSRP2 CSTF2T CSTF3 CTCF CTDSP1 CTDSP2 CTDSPL CTDSPL2 CTHRC1 CTPS2 CTSO CTSS CTTNBP2NL CUL2 CUL3 CUL4B CUX1
CUZD1 CXCL14 CXXC5 CYB5R2 CYLD CYRIB CYSRT1 CYTH2 DACT1 DAG1 DAPK1 DBN1 DBT DCAF1 DCAF10 DCAF12 DCAF6 DCAF7 DCLK1 DCLRE1B DCN DCP1B DCP2 DCTN4 DCUN1D1
DCUN1D4 DDAH2 DDB2 DDHD1 DDI2 DDIT4L DDX18 DDX46 DDX5 DDX52 DDX6 DDX60 DENND11 DENND1B DENND4A DENND5B DENND6A DENR DEPDC1 DESI2 DHTKD1 DHX58 DIAPH3 DICER1 DIO2
DIP2B DIS3 DIXDC1 DLG1 DLG5 DNAJB4 DNMT3A DOCK1 DOCK10 DOCK5 DOCK6 DOCK9 DOK1 DOP1A DPP8 DTL DTX3L DUSP4 DUSP6 DYNC1I2 DYNC1LI1 DYNC2LI1 DYRK2 DYSF DZIP1
E2F3 EAPP EBF1 EBF3 ECH1 ECT2 EEA1 EEF1A1 EEF1A1P5 EFR3A EIF1AX EIF1AY EIF2AK1 EIF2B2 EIF3H EIF4E2 EIF4EBP2 ELF2 ELK3 ELL2 ELOA EML1 EML4 EML6 EMP2
ENAH ENC1 ENY2 EOGT EP300 EP400 EPB41L3 EPB41L4A EPC2 EPHA2 EPHA7 EPS15 EPSTI1 ERBIN ERC1 ERCC5 ERCC6L2 ERRFI1 ESR1 ESYT3 ETNK1 ETS1 ETV5 ETV6 EVI2A
EVI5 EXOC4 EXOC5 EXOSC6 EYA1 F2RL2 FAM110B FAM111A FAM114A1 FAM114A2 FAM117A FAM120C FAM13B FAM13C FAM161A FAM184A FAM20A FAM217B FAM24A FAM24B FAM3C FANCD2 FARP2 FBLN1 FBN1
FBXL13 FBXL17 FBXL20 FBXO11 FBXO3 FBXO5 FBXW7 FCHO2 FDFT1 FECH FERMT2 FGFR4 FHIP2A FHL1 FHOD1 FIGN FILIP1 FILIP1L FITM1 FJX1 FKBP7 FKTN FLNC FLOT2 FLRT3
FLVCR2 FMO3 FMR1 FN1 FNBP1 FNDC3A FNDC3B FNDC5 FOLR1 FOSL2 FOXJ2 FOXM1 FOXN2 FOXN3 FOXO1 FOXO3 FOXO6 FOXP2 FOXP4 FRMD4B FRMD5 FRMD6 FRY FSD1L FTO
FUS FUT4 FUT8 FXR1 FXYD6 FXYD6P3 FYCO1 FYN FZD2 FZD5 G2E3 G3BP2 GAB1 GALNT1 GALNT15 GALNT7 GAN GAPVD1 GAREM1 GAS1 GATM GBP1 GBP2 GBP3 GCA
GCC2 GDF15 GEMIN5 GEMIN8 GEN1 GFPT1 GGA2 GGPS1 GH1 GH2 GID4 GID8 GLCCI1 GLDN GLE1 GLI3 GLIPR2 GLIS3 GLS GLUL GMEB1 GMFB GMPS GNAI2 GNAQ
GNAS GNB4 GNB5 GNG12 GNG2 GNPNAT1 GOLT1B GOPC GPALPP1 GPATCH2 GPATCH2L GPBP1 GPM6B GPR137C GPR161 GPR180 GPSM2 GPX3 GRAMD2B GRB2 GSE1 GSK3B GSN GSPT1 GSPT2
GSTCD GTF2A1 GTF2B GTF2E1 GTF2H1 GTF3C4 GUCY1A2 GXYLT1 GXYLT2 H1-10 H1-2 H2AC4 H2AC8 H2AX H2AZ2 H2BC13 H2BC5 H3-3A H3-5 HADH HAPSTR1 HBP1 HDAC2 HDAC5 HDGF
HDHD2 HDLBP HEATR1 HEATR5B HECA HECTD2 HEG1 HELZ2 HERC4 HEXIM1 HEY1 HEYL HGSNAT HIF1AN HIP1 HIPK1 HIPK2 HIPK3 HIRIP3 HIVEP2 HMBOX1 HMGB1 HMGB3 HMGN1 HNMT
HNRNPA0 HNRNPC HNRNPCL1 HNRNPCL2 HNRNPCL4 HNRNPDL HNRNPLL HNRNPR HNRNPU HNRNPUL2 HOMER3 HOOK3 HOXA10 HOXC6 HP1BP3 HPF1 HS2ST1 HSD17B11 HSD17B8 HSPB1 HSPB3 HSPG2 HTRA1 HYCC2 IDE
IER3IP1 IER5 IER5L IFFO1 IFI35 IFI44 IFI44L IFIH1 IFIT2 IFIT3 IFITM1 IFITM2 IFITM3 IFNAR1 IFNAR2 IFT88 IGDCC4 IGF2BP3 IGFBP5 IGIP IL17RD IL1RAP ING3 INPP4A INPP4B
INPP5A INPPL1 INSYN2A INTS12 INTS6 IP6K2 IPO5 IPO7 IPO8 IPO9 IQGAP3 IQSEC1 IREB2 IRF1 IRF2 IRF2BP2 IRS1 ITGA1 ITGA4 ITGA7 ITGB8 ITPRIPL2 JADE1 JAK1 JAM2
JARID2 JAZF1 JMJD1C JMY JPT1 JUN JUP KAT2B KAT6A KAT6B KATNAL1 KBTBD7 KCNH2 KCNQ4 KCTD10 KCTD12 KCTD20 KCTD3 KDM1A KDM3B KDM4A KDM5A KDM5B KDM6A KHNYN
KIAA1143 KIAA1217 KIF11 KIF13A KIF13B KIF14 KIF15 KIF1B KIF20A KIF23 KIF2A KIF3A KIFC1 KIRREL1 KLF10 KLF2 KLF3 KLF6 KLHDC10 KLHDC3 KLHDC8B KLHL13 KLHL2 KLHL23 KLHL24
KLHL28 KLHL36 KLHL4 KLHL41 KLHL5 KLHL8 KMT2A KMT2C KMT2D KMT2E KMT5A KMT5B KNL1 KPNA1 KPNA3 KPNA4 KPNA6 KPNB1 KREMEN1 KY LAMA5 LAMC1 LAMP2 LANCL2 LAPTM5
LARP6 LATS1 LATS2 LCOR LCORL LFNG LGALS9 LGALS9B LGALS9C LGR4 LIMA1 LIMS1 LIN7C LLGL1 LLPH LMBR1L LMNA LMNB1 LMO7 LONRF1 LOXL1 LPAR2 LPAR6 LPCAT2 LPGAT1
LPP LRCH1 LRIG1 LRRC17 LRRN4CL LSM11 LSM14A LURAP1L LZIC LZTFL1 LZTS1 MACIR MACROD2 MACROH2A1 MAF MAGED2 MAGEE1 MAGI2 MAGOHB MAMDC2 MAMLD1 MAP1B MAP2 MAP2K4 MAP2K6
MAP3K1 MAP3K20 MAP3K7 MAP3K7CL MAP4 MAP4K3 MAP4K4 MAP4K5 MAP7D1 MAPK1 MAPK1IP1L MAPK6 MAPK8 MAPRE2 MARCKS MARF1 MARK3 MAST4 MASTL MAVS MBNL3 MBOAT1 MBOAT2 MCAM MCL1
MCM9 MDM2 MEAF6 MECOM MED1 MED13L MED14 MED21 MED24 MED25 MED28 MEF2A MEF2C MEF2D MEGF10 MEST METAP1 METAP2 METTL13 METTL14 METTL6 MEX3B MEX3D MFAP4 MGARP
MGME1 MIA3 MIB1 MICAL2 MID1 MIDEAS MIER3 MIGA1 MIS18A MIS18BP1 MKI67 MKLN1 MKNK2 MKRN1 MKRN4P MLH1 MLIP MLLT6 MLXIP MMP14 MOB1B MON2 MORF4L1 MOV10 MPHOSPH9
MPPE1 MRAP2 MRE11 MRPL30 MRPL50 MRTFB MSN MSTN MTAP MTCL2 MTERF2 MTF1 MTF2 MTMR12 MTMR2 MTMR3 MTMR6 MTMR9 MTUS2 MX1 MX2 MXD4 MYCBP2 MYF5 MYH9
MYL1 MYLIP MYLK MYO10 MYO1B MYO5A MYO5B MYO6 MYO9A MYOF MYOZ2 MZT1 NAA50 NAAA NACC2 NANOS1 NAP1L1 NAP1L3 NAPEPLD NASP NAV1 NBR1 NCAM1 NCAPD2 NCAPD3
NCAPG NCK2 NCKAP5 NCOA1 NCOA2 NDP NEB NEDD4 NEDD4L NEDD9 NEK2 NEK7 NELFA NELFCD NEMP1 NES NEURL1B NEXN NF1 NFATC3 NFIA NFIB NFIC NFKBIZ NFYA
NHERF1 NID2 NIPBL NIPSNAP3A NIPSNAP3B NISCH NLK NLRC5 NMI NMRK1 NNMT NOG NOL9 NOTCH2 NOTCH3 NPAS3 NPEPPS NPHP3 NQO1 NR2F1 NR3C1 NRAS NRBP1 NREP NRIP1
NSD3 NT5C2 NT5DC1 NT5DC2 NTN4 NUAK1 NUB1 NUCKS1 NUDCD1 NUDT12 NUMA1 NUP160 NUP58 NUP62CL NUP98 NUSAP1 NXPE3 OAS1 OAS2 OASL OBSL1 OCRL OGA OGFRL1 OLFML2B
OLFML3 OPTN OR7A10 OR7A17 ORMDL3 OSBPL3 OSBPL6 OSBPL8 OSER1 OTUD1 OTUD4 OTUD6B OXR1 P2RX7 PABIR2 PABPC4L PAFAH1B1 PAFAH1B2 PAGR1 PAK1 PALLD PALMD PALS1 PAN3 PANX1
PAPOLG PAPPA PAPSS1 PARP12 PARP14 PARP9 PAX3 PBDC1 PBRM1 PBX1 PBX2 PBX3 PBXIP1 PCBP4 PCDHB14 PCDHGC3 PCGF2 PCLO PCM1 PCYOX1L PDCD4 PDE10A PDE1A PDE4B PDE4D
PDE5A PDGFRB PDK4 PDLIM1 PDLIM3 PDLIM4 PDS5B PDZRN3 PEG10 PER2 PEX11B PEX7 PFN2 PGAP1 PGBD5 PGM2L1 PGM3 PHC3 PHF11 PHF13 PHF14 PHF19 PHF2 PHF21A PHF23
PHF3 PHF6 PHIP PHLDA1 PHLDA3 PHLDB2 PHLPP2 PI15 PIAS1 PIAS3 PID1 PIK3C3 PIK3CA PIK3R1 PIK3R2 PIK3R3 PIKFYVE PIMREG PITPNA PITPNB PJA2 PKDCC PKIA PKIG PLAA
PLAGL2 PLAT PLCB1 PLCD4 PLEKHA1 PLEKHA8 PLEKHA8P1 PLEKHM3 PLEKHO1 PLPBP PLPP1 PLSCR4 PLXNB2 PLXNC1 PLXND1 PM20D2 PMAIP1 PMF1 PMF1-BGLAP PNMA2 PNRC1 PNRC2 POC5 PODXL POGZ
POLR1D POLR2A POLR3GL POM121 POM121B POM121C POPDC1 PPARA PPFIBP1 PPIA PPIG PPM1A PPM1B PPM1D PPM1F PPM1K PPP1CA PPP1CB PPP1CC PPP1R10 PPP1R12A PPP1R14B PPP1R18 PPP2CA PPP2R1B
PPP2R2B PPP2R3A PPP2R5C PPP2R5D PPP2R5E PPP3CA PPP3CB PPP4R2 PPP6C PRKACB PRKAR2A PRKCI PRKD1 PRKD3 PRKX PRKY PRMT2 PROSER1 PRPF40A PRPS1 PRR11 PRR14L PRR5L PRRC2B PRRG4
PRSS23 PRTG PRUNE2 PRXL2A PSAT1 PSD3 PSIP1 PSMA5 PSMB10 PSMC2 PSMD7 PSME1 PSME2 PSME4 PSMG2 PSPC1 PSRC1 PSTK PTBP3 PTCH1 PTEN PTER PTGER4 PTGR3 PTK2
PTOV1 PTPN12 PTPN14 PTPN21 PTPN4 PTPRD PTPRJ PUM1 PUM2 PURB PWWP2A PXYLP1 QKI QRICH1 QSER1 QTMAN R3HDM2 RAB11FIP1 RAB11FIP2 RAB15 RAB21 RAB22A RAB23 RAB2A RAB40A
RAB40AL RAB40B RABGAP1L RAC2 RAD21 RAD23B RAD51AP1 RAI14 RALBP1 RALGPS2 RAN RANBP2 RAP1A RAP2B RAP2C RAPGEF2 RAPH1 RARA RASA1 RASA2 RASA3 RASSF6 RASSF8 RB1CC1 RBBP4
RBFOX1 RBFOX2 RBM15 RBM43 RBM4B RBM5 RBMS2 RBMS3 RBMX RBP1 RBPJ RC3H1 RC3H2 RCAN2 RCBTB2 RCC2 RCOR1 RCOR3 RCSD1 RDH5 RDX REEP1 RELCH RERE REV3L
RFTN1 RFX5 RFX7 RFXANK RGL2 RGMB RGS16 RGS2 RHNO1 RHOB RHOBTB1 RHOBTB3 RHOC RICTOR RIF1 RIGI RIMS3 RIN2 RIOK2 RIPOR2 RLF RLIM RNASEH2B RNASEL RNF157
RNF169 RNF20 RNF213 RNF217 RNF220 RNF24 RNF38 RNF44 RO60 ROBO1 ROCK1 ROCK2 RP2 RPL22 RPL7L1 RPP40 RPRD2 RPS15A RPS27L RPS6KA3 RPS6KA5 RPS6KB1 RRAS RRAS2 RREB1
RRM2B RSAD2 RSBN1L RSF1 RSPRY1 RTF1 RTKN RTL3 RTN2 RUBCNL RUFY2 RUNX2 RWDD4 S100A13 S100PBP SACK1D SACS SAMD9L SAMHD1 SAMTOR SAP30L SASS6 SBF2 SBNO1 SCAF11
SCAF8 SCG2 SCN3A SCN5A SCRN1 SCYL2 SDAD1 SDC3 SDE2 SEC14L1 SEC23B SEC24A SEC31A SECISBP2 SELENBP1 SELENON SELENOP SEMA3G SEMA4C SEMA6B SEMA7A SENP6 SENP7 SERBP1 SERPINB1
SERPINF1 SERTAD4 SESN1 SESN3 SESTD1 SETD7 SETX SF1 SF3A1 SF3B1 SFMBT1 SGCB SGCD SH3BGRL SH3D19 SH3GLB1 SH3KBP1 SH3PXD2A SH3PXD2B SHC1 SHISA2 SHISA4 SHOC2 SHROOM3 SIDT2
SIGLEC15 SIM1 SIN3A SIX1 SIX4 SIX5 SKA2 SKIL SKP2 SLAIN2 SLC14A1 SLC16A10 SLC22A1 SLC22A4 SLC26A4 SLC27A1 SLC2A12 SLC30A1 SLC30A9 SLC35A3 SLC35D1 SLC38A4 SLC40A1 SLC44A1 SLC44A2
SLC4A7 SLC66A3 SLC7A8 SLC8A1 SLC9A7 SLC9A9 SLF2 SLFN12 SLFN12L SLK SLN SLU7 SMAD1 SMAD2 SMAD5 SMARCA1 SMARCA2 SMARCA4 SMARCA5 SMARCAD1 SMARCC1 SMARCC2 SMARCD3 SMARCE1 SMC1A
SMC2 SMC4 SMC6 SMCHD1 SMIM14 SMIM15 SMPX SMURF1 SMURF2 SMYD1 SNAI2 SNTB2 SNX16 SNX18 SNX21 SNX4 SOBP SOCS5 SOS1 SOS2 SOWAHC SOX11 SOX4 SOX9 SP1
SP110 SP3 SP4 SPARC SPATA13 SPATS2 SPATS2L SPCS3 SPIN1 SPIN4 SPOPL SPRED1 SPRY2 SPTY2D1 SPX SRBD1 SRD5A1 SREK1IP1 SRGAP2 SRP54 SRPK2 SRPK3 SRR SRSF7 SSBP2
SSBP3 SSPN SSU72 SSX2IP ST13 ST13P4 ST13P5 STAG1 STAG2 STAM2 STARD13 STAU1 STAU2 STIL STK17B STK26 STK36 STK38 STMN1 STMP1 STON2 STRADB STRN STX12 STX17
STX1A STX6 STXBP5 STYX SUB1 SUCNR1 SUOX SUPT16H SUPT20H SUPT6H SUSD6 SVBP SYNC SYNCRIP SYNE1 SYNE2 SYNJ1 SYNPO2 SYNPO2L SYNRG SYTL4 TAB2 TADA2A TAF5 TAF9B
TANC1 TANC2 TASOR TASP1 TBC1D15 TBC1D19 TBC1D32 TBC1D4 TBC1D5 TBC1D9 TBCB TBCD TBCEL TBL1X TBL1XR1 TBL1Y TBPL1 TBX15 TBX3 TCAF1 TCAIM TCEAL7 TCEAL8 TCF12 TCF4
TCF7L2 TDO2 TDP1 TDRD7 TEAD1 TEAD4 TECPR2 TENM2 TET2 TET3 TFCP2 TFDP2 TGFA TGFB1I1 TGFBR1 TGFBR2 TGIF1 THBS1 THBS2 THOC2 THRAP3 THRB THUMPD1 TIA1 TIMELESS
TIPRL TJP1 TJP2 TLCD1 TLE4 TLN2 TLR3 TLR5 TMCC1 TMCC3 TMEFF2 TMEM131L TMEM140 TMEM178A TMEM200A TMEM237 TMEM255A TMEM64 TMEM65 TMEM98 TMOD2 TMPO TMSB15A TMSB4X TMTC1
TNC TNFAIP6 TNFRSF11B TNFRSF19 TNFRSF21 TNFSF10 TNFSF4 TNIK TNKS TNKS2 TNNT1 TNNT2 TNPO1 TNRC18 TNRC6A TNRC6B TNRC6C TNS1 TOM1L1 TOP1 TOP2A TOP2B TP53 TP53BP1 TP53INP1
TPM1 TPPP3 TPX2 TRAF3 TRAF4 TRAPPC14 TRAPPC2 TRAPPC6B TRIM2 TRIM23 TRIM24 TRIM33 TRIM38 TRIM55 TRIM62 TRIM8 TRIM9 TRIQK TRMT1L TSC2 TSC22D1 TSHZ1 TSHZ3 TSPAN33 TSPYL2
TTC17 TTC3 TTC39B TTC39C TTK TTLL7 TTN TUB TUBA1A TUFT1 TUG1 TULP3 TXNDC9 TXNIP U2SURP UACA UBA7 UBALD2 UBAP2 UBE2A UBE2C UBE2D3 UBE2E3 UBE2G1 UBE2H
UBE2Q2 UBE2R2 UBE2Z UBE3A UBFD1 UBL3 UBLCP1 UBN2 UBR1 UBR3 UBR5 UBTD2 UBTF UBXN7 UEVLD UFC1 UGT3A1 UGT3A2 UHMK1 UHRF1 ULK1 ULK2 USF3 USP1 USP11
USP13 USP18 USP24 USP3 USP31 USP33 USP37 USP41P USP46 USP47 VAMP5 VAPB VASH2 VAV3 VCAM1 VCP VEZF1 VEZT VGLL2 VGLL3 VIRMA VKORC1L1 VPS13B VPS33A VPS36
VPS4B VSTM4 VTA1 VTI1B WASF1 WASF2 WASF3 WASHC2A WASHC2C WBP1L WDFY2 WDFY3 WDHD1 WDR1 WDR26 WDR41 WDR48 WDR5B WEE1 WFDC1 WIPF1 WIPI2 WNK1 WWP2 WWTR1
XIAP XPC XPO4 XPOT XRCC5 XRN1 YES1 YIPF6 YLPM1 YPEL2 YPEL3 YPEL5 YTHDC1 YWHAZ YY1 ZBTB10 ZBTB11 ZBTB20 ZBTB33 ZBTB38 ZBTB4 ZBTB41 ZBTB44 ZBTB46 ZBTB8A
ZC3H14 ZC3H4 ZC3H6 ZC3HAV1 ZCCHC14 ZCCHC7 ZEB1 ZEB2 ZFAND6 ZFHX3 ZFHX4 ZFP36L1 ZFP36L2 ZFP90 ZFTA ZFX ZHX1 ZHX2 ZIC1 ZMYM2 ZMYM4 ZMYND11 ZMYND8 ZNF107 ZNF117
ZNF124 ZNF136 ZNF143 ZNF148 ZNF184 ZNF208 ZNF217 ZNF260 ZNF267 ZNF268 ZNF277 ZNF280B ZNF280C ZNF281 ZNF282 ZNF326 ZNF362 ZNF367 ZNF407 ZNF445 ZNF462 ZNF484 ZNF486 ZNF490 ZNF493
ZNF506 ZNF521 ZNF595 ZNF600 ZNF608 ZNF618 ZNF644 ZNF652 ZNF654 ZNF670 ZNF679 ZNF703 ZNF704 ZNF706 ZNF708 ZNF709 ZNF711 ZNF716 ZNF718 ZNF722 ZNF726 ZNF728 ZNF729 ZNF732 ZNF735
ZNF880 ZNF90 ZNF91 ZNF99 ZNFX1 ZNRF1 ZNRF3 ZSWIM6 ZXDA ZXDB ZYG11B

Gene list: PMC10082046-41467 2023 37049 MOESM7 ESM.xlsx-Sheet1-Supplementary Data 4 Genes Upregulated In ASPS-KY Cells By ASPSCR1-TFE3 Knockdown TFE3
Study: PMC10082046
